mesenchymal stem cell maintenance involved in nephron morphogenesis
Mus musculus, Gene Ontology annotations

The process in which an organism retains a population of mesenchymal stem cells that contributes to the shaping of a nephron. A mesenchymal stem cell is a cell that retains the ability to divide and proliferate throughout life to provide progenitor cells that can differentiate into specialized mesenchymal cells.

Identifier: GO:0072038
Parent terms: is a somatic stem cell population maintenance; part of nephron morphogenesis
Child terms with annotated genes: mesenchymal stem cell maintenance involved in metanephric nephron morphogenesis (1)
Aspect: biological process
Evidence codes: IDA direct assay; IMP mutant phenotype

Genes annotated directly (2):
- Six2 (sine oculis-related homeobox 2): involved in, IMP PMID:18682239; IMP PMID:21350016; IDA PMID:22902740; IDA PMID:24598167
- Wnt9b (WNT family member 9B): acts upstream of or within, IMP (occurs in metanephric mesenchyme) PMID:21350016

Further genes annotated to more specific terms (1):
Sall1
